protein activity: increased (arginine)
Saccharomyces cerevisiae S288C, Saccharomyces Genome Database phenotype annotations

Parent terms: is a protein activity: increased

Genes whose perturbation gives this phenotype (1):
- ARG80 (Arg80p): reduction of function, classical genetics PMID:357733
